Cephalophula zebra: curated Gene Ontology annotations
Source: UniProt-GOA
Evidence codes: ISS sequence or structural similarity

mitochondrial inner membrane (cellular component, GO:0005743)
- MT-CYB (Cytochrome b): located in, ISS
